Organism: Gallus gallus
Source: Gene Ontology annotations
Aspect: molecular function
Evidence codes: IBA biological aspect of ancestor

Genes annotated directly (1):
- NES (nestin): enables, IBA

GO term: CCR5 chemokine receptor binding
Binding to a CCR5 chemokine receptor.
Identifier: GO:0031730
Parent terms: is a CCR chemokine receptor binding
